Organism: Homo sapiens
Source: Harmonizome dataset GeneRIF Biological Term Annotations
Set type: biological term
Association: gene-biological term associations from literature-supported statements describing functions of genes
Measurement: association by literature curation

Genes (12):
GABRA5, RNF2, GABRB2, MECP2, GABRA3, ASPM, UBE3A, HERC2, GABRA1, SLC9A6, GABRB3, MAPT

Set: angelman
